Organism: Homo sapiens
Source: Harmonizome dataset TISSUES Text-mining Tissue Protein Expression Evidence Scores
Set type: tissue
Association: protein-tissue associations from automated text-mining of biomedical literature
Measurement: association by text-mining

Genes (324):
RBMS1, GCG, CDC25A, PYY, PCSK9, MMP10, GPR119, GLP1R, FSCN1, DPP4, GPBAR1, SCP2, DHDH, GIP, INS, TYMS, MMP2, CDH1, NECTIN1, CD40, MMP9, AFDN, GLP2R, CD40LG, PYGB,
NR3C1, PYGL, PYGM, PCSK1, WNT3A, STC1, CDH11, CDK2, TNFSF10, ICAM1, FFAR2, CD4, FFAR4, JUP, ADCY2, B4GALT7, HLA-A, PTEN, CDH2, TAS2R9, LPO, SST, TCF7L2, CD58, CHST11,
CDKN2A, GNAT3, CTNNB1, HLA-B, CD80, ST6GALNAC3, PCSK2, RNASEH2A, SCGB1D2, PVR, CCK, GRP, IL2, HSP90AA1, LYZ, PPY, IFNA1, ALB, DSG3, AXIN1, RAPGEF4, HPRT1, GHRL, HMGCR, SCARF1,
ADRB2, B2M, A4GALT, PNO1, TJP1, TNF, ACTG1, THY1, MGAM, CSGALNACT2, DSG1, NGF, FKBP4, IFNB1, SLC25A18, LPAR5, ICAM2, MYOM3, SRC, CCDC88C, NKAIN2, POPDC1, FN1, GNA15, DVL1,
GNA11, ICAM4, DNAH8, ACTB, CD44, CD3D, ACAA1, RNASEL, CSF1, GPRC6A, FFAR1, TCF7, HSPA4, ACP3, CHRM3, ACAA2, GCGR, SELE, CD99L2, SELL, AVIL, MARS2, NCAM1, IGLV3-19, IL3,
CDH4, GOT2, NTS, PDE12, GAST, CD5, BNIPL, HLA-DRB4, CD2, WDR13, IGIP, PRTG, IFNA6, DSP, ST6GALNAC5, MDK, FTH1, WDR11, PPID, APRT, ADGRG6, PTPRG, ITGB2, ITGAL, CADM1,
FZD5, FAS, TFRC, BHMT2, AP1S1, PTPN1, PCDH19, IFNG, NPY, KCNA5, POMC, PAX4, IGSF5, TPI1, MRAP, PNMA6A, DNASE1, SENP3, CDH5, FTL, IL4, LHCGR, FKBP5, SFRP2, GP9,
SCGB1D1, NTPCR, NEUROD1, NR1H4, AK2, CASD1, TSHB, GIPR, AMOTL1, PCDH12, PRAMEF20, GCK, ECI2, NRCAM, IFNA4, CD8A, FFAR3, RSPO3, AKT1, H3C11, H3C7, H3C8, H3C12, H3C4, HDLBP,
H3C2, EIF4B, NEUROG3, CENPV, ALPG, CD9, ALPL, ALPP, CHSY1, ERVW-1, CSF2, EMB, OCLN, MC4R, SLC10A3, SLC2A2, HLA-G, NCKAP1, EPCAM, CREB1, H3C6, NECTIN2, PLIN2, HBA1, CHGA,
IGF2R, PAX6, H3C3, H3C10, KCNB1, LCTL, GUSB, CFTR, CSAG2, CSAG3, CASR, PCDH7, H3C1, HBA2, FLII, PDCD2, SFRP1, CD8B, IL2RA, ACKR1, PNP, IGLV5-48, CDC42, DBN1, C2,
OPTC, HLA-E, STX5, VAMP4, INSL5, RXFP4, LARGE2, CROCC, PLK2, FOS, JAML, GSK3B, PCDH11Y, CPE, CALM3, CALM2, CALM1, CD38, IRS2, PIGG, PNMA2, PAQR7, PCDH11X, TAS2R38, HLA-DQB1,
MCAM, HLA-DPB1, CD72, FRAT1, BTNL2, KIF20A, GPR176, ADK, HLA-DRB1, ITGA2, IQGAP1, B4GALT6, DSC3, GSTM1, GUK1, FAF1, HLA-DRB5, TMPRSS13, TSHR, TPGS2, RAPGEF2, ADA, PARD6A, CTSD, RBMS2,
LPP, VCL, EPRS1, HBEGF, SPTA1, LIG1, PCDH1, IFNA21, TOM1, SLC3A2, ESR1, BNIP2, FSHR, KTN1, ANOS1, RAB13, AP1M2, CAMLG, MBP, WNT1, DLAT, CFH, HMGCL, IFNA17

Gene set: nci-h226 cell
Non-small cell lung cancer cell line. (BRENDA Tissue and Enzyme Source Ontology, BTO_0003008)
